Organism: Mus musculus (genes given as human orthologs)
Source: Harmonizome dataset MPO Gene-Phenotype Associations
Set type: phenotype
Association: gene-phenotype associations from phenotyping studies of knockout mice
Measurement: association by various assays depending on phenotype

Genes (12):
- CHD7 (chromodomain helicase DNA binding protein 7)
- CSK (C-terminal Src kinase)
- FGF8 (fibroblast growth factor 8)
- GLI3 (GLI family zinc finger 3)
- LRP2 (LDL receptor related protein 2)
- NCOA6 (nuclear receptor coactivator 6)
- NDST1 (N-deacetylase and N-sulfotransferase 1)
- OTX2 (orthodenticle homeobox 2)
- PAX6 (paired box 6)
- PHGDH (phosphoglycerate dehydrogenase)
- RPGRIP1L (RPGRIP1 like)
- TTC21B (tetratricopeptide repeat domain 21B)

Set: absent olfactory bulb
absence of the forebrain region that coordinates neuronal signaling involved in the perception of smell; it receives input from the sensory neurons and outputs to the olfactory cortex (Mammalian Phenotype Ontology, MP_0003451)
Link: http://www.informatics.jax.org/searches/Phat.cgi?id=MP:0003451
